# regulation of cell junction assembly

Organism: Gallus gallus
Source: Gene Ontology annotations
Aspect: biological process
Evidence codes: IBA biological aspect of ancestor; IEA electronic annotation

Any process that modulates the frequency, rate or extent of cell junction assembly.

Genes annotated directly (3):
- RAP1B (RAP1B, member of RAS oncogene family): involved in, IEA
- RAPGEF2 (Rap guanine nucleotide exchange factor 2): involved in, IEA
- ROCK2 (Rho associated coiled-coil containing protein kinase 2): involved in, IBA

Further genes annotated to more specific terms (122):
A0A8V0YXK2, A0A8V1A7R6, A0A8V1AFM6, ABL1, AGRN, AGT, ANKRD28, APP, ARHGAP33, ARHGAP6, CAPN2, CASKIN1, CAV1, CBLN1, CCDC141, CLDN5, CLSTN1, CLSTN3, CNTNAP2, COL16A1, CPEB3, CRTAC1, CTNNB1, CUL5, CUX2,
CYFIP2, DCX, DLC1, DLG5, DMTN, DUSP22, DUSP3, EFNA5, EIF4G1, EPHA2, EPHA3, EPHA7, EPHB1, EPHB2, EPHB3, FAM107A, FERMT2, FZD1, GHRL, GNA13, GPC4, GREM1, GRID1, GRID2, IGSF11,
IL1RAP, IL1RAPL2, IQSEC1, ITGB1BP1, KDR, LHFPL4, LIN7C, LOC107049953, LOC107054133, LOC121106448, LRFN5, LRP4, LRRTM3, LSAMP, LZTS1, MACF1, MAP1B, MDGA1, MMP2, MUSK, MYCBP2, MYO1C, MYOC, NECTIN3, NEURL1,
NPHP1, NPHP4, NRP1, NTM, NTN1, OGT, OPCML, PDZD11, PEAK1, PHLDB2, PPM1F, PPP1R19B, PRICKLE1, PRKCA, PRKCH, PTEN, PTK2, PTK2B, PTPN13, PTPRJ, PTPRS, RAB17, RAC1, RAP2A, RCC2,
RNF7, S1PR2, SDC2, SEMA4D, SETD5, SLITRK1, SLITRK4, SLITRK5, SLITRK6, SLK, SRGAP1, SRGAP2, SRGAP3, SRPX2, TBX5, TEK, THY1, UBE3B, VCL, VEGFA, VPS35, VSTM5

Identifier: GO:1901888
Parent terms: is a regulation of cellular component biogenesis; is a regulation of cellular component organization
Regulates: regulates cell junction assembly
Child terms with annotated genes: regulation of synapse assembly (75); regulation of cell-substrate junction assembly (38); negative regulation of cell junction assembly (18); positive regulation of cell junction assembly (46); regulation of gap junction assembly (5); regulation of bicellular tight junction assembly (9)
